Organism: Homo sapiens
Source: Harmonizome
Gene-disease associations curated from genetic association studies

bone diseases: POR
premature ovarian failure; primary amenorrhea; secondary amenorrhea: GDF9
  disease cluster belonging to disease group reproduction (Genetic Association Database)
leukemia, large granular lymphocytic; lymphocytosis: KIR2DL5A, KIR2DS1, KIR2DS2, KIR2DS3, KIR3DL1, KIR3DS1
  disease cluster belonging to disease group cancer (Genetic Association Database)
arthritis; arthritis, reactive; chlamydia infections: CCR5
  disease cluster belonging to disease group immune (Genetic Association Database)
lung neoplasms; prostatic neoplasms: SOD2
  disease cluster belonging to disease group cancer (Genetic Association Database)
chromosome aberrations; chromosome abnormality; cystic fibrosis; klinefelter syndrome; klinefelter's syndrome; oligospermia; sex chromosome aberrations; translocation, genetic: CFTR
  disease cluster belonging to disease group unknown (Genetic Association Database)
cross infection; paramyxoviridae infections: APOE
  disease cluster belonging to disease group infection (Genetic Association Database)
hiv infections; tuberculosis: CCL2, CD209, CXCL12, CYP2B6
  disease cluster belonging to disease group infection (Genetic Association Database)
high-altitude pulmonary edema.: NOS3
  disease cluster belonging to disease group other (Genetic Association Database)
asthma; allergen sensitization: CD14
  disease cluster belonging to disease group immune (Genetic Association Database)
dyslipidemias; thalassemia: HBA1, HBB
  disease cluster belonging to disease group metabolic (Genetic Association Database)
carcinoma; stomach neoplasms: CDH1, IL1RN, MTHFR, MUC1, PIK3CA
  disease cluster belonging to disease group cancer (Genetic Association Database)
atherosclerosis, coronary; metabolism disorders: ADRB3, APOC3, UCP3
  disease cluster belonging to disease group cardiovascular (Genetic Association Database)
colitis, ulcerative; crohn disease; ileitis: NOD2
  disease cluster belonging to disease group immune (Genetic Association Database)
fatal surfactant deficiency: ABCA3
  disease cluster belonging to disease group cardiovascular (Genetic Association Database)
birth weight; fetal growth retardation; intrauterine growth retardation; pre-eclampsia; recurrence: ACE
  disease cluster belonging to disease group unknown (Genetic Association Database)
very low bone mass: TGFB1
  disease cluster belonging to disease group metabolic (Genetic Association Database)
adenocarcinomas of the parotid gland: HRAS
  disease cluster belonging to disease group cancer (Genetic Association Database)
candidiasis, vulvovaginal; recurrence; vulvar vestibulitis: NLRP3
  disease cluster belonging to disease group unknown (Genetic Association Database)
responses to psychosocial stress: AVPR1B, NR3C1
  disease cluster belonging to disease group unknown (Genetic Association Database)
anxiety and hostility and depression: SLC6A4
  disease cluster belonging to disease group psych (Genetic Association Database)
activated protein c resistance; infection; neoplasms; thrombophilia; thrombosis: F2, F5
  disease cluster belonging to disease group cancer (Genetic Association Database)
sensation disorders; vestibular diseases: GSTP1, GSTZ1, NOS3
  disease cluster belonging to disease group unknown (Genetic Association Database)
plasma factor vii activity and antigen levels: F7
  disease cluster belonging to disease group metabolic (Genetic Association Database)
plasma cholesterol levels and drug response: LDLR
  disease cluster belonging to disease group unknown (Genetic Association Database)
cerebral amyloid angiopathy; cerebral hemorrhage; hypertension; intracranial arteriosclerosis: APOE
  disease cluster belonging to disease group cardiovascular (Genetic Association Database)
cyp2c9 activity: CYP2C9
  disease cluster belonging to disease group metabolic (Genetic Association Database)
bile duct neoplasms; cholangiocarcinoma; cholangitis, sclerosing: CDKN2A, KLRK1, MICA
  disease cluster belonging to disease group cancer (Genetic Association Database)
shortened gestation ; benzene: CYP1A1, GSTT1
  disease cluster belonging to disease group unknown (Genetic Association Database)
dna damage; endometriosis: XRCC4
  disease cluster belonging to disease group reproduction (Genetic Association Database)

Collection: GAD Gene-Disease Associations
